# proteasome regulatory particle

Organism: Xenopus laevis
Source: Gene Ontology annotations
Aspect: cellular component
Evidence codes: IEA electronic annotation

A multisubunit complex, which caps one or both ends of the proteasome core complex. This complex recognizes and unfolds ubiquitinated proteins, and translocates them to the proteasome core complex.

Genes annotated directly: part of, IEA (4):
- psmd8.L (proteasome 26S subunit, non-ATPase 8 L homeolog)
- psmd7.L (proteasome 26S subunit, non-ATPase 7 L homeolog)
- psmd8.S (proteasome 26S subunit, non-ATPase 8 S homeolog)
- psmd7.S (proteasome 26S subunit, non-ATPase 7 S homeolog)

Further genes annotated to more specific terms (5):
sem1.S, psmd2.S, psmd1.L, psmd1.S, psmd2.L

Identifier: GO:0005838
Synonyms: PA700-dependent proteasome activator
Parent terms: is a protein-containing complex; part of proteasome accessory complex
Child terms with annotated genes: proteasome regulatory particle, base subcomplex (4); proteasome regulatory particle, lid subcomplex (1)
